Phenotype: abnormal hippocampus neuron morphology
Species: Mus musculus
Database: Mouse Genome Informatics, Mammalian Phenotype annotations of single-gene genotypes
Description: any structural anomaly of one or more neurons residing in the hippocampal region of the brain
Identifier: MP:0009939
Synonyms: abnormal hippocampal neuron morphology
Parent terms: is a abnormal hippocampus morphology; is a abnormal neuron morphology
Child terms with annotated genes: hippocampal neuron degeneration (20); loss of hippocampal neurons (8); abnormal hippocampus granule cell morphology (15); abnormal hippocampus pyramidal cell morphology (58)

Genes whose perturbation gives this phenotype (20):
- Gabrb3 (GABRB3, gamma-aminobutyric acid type A receptor subunit beta 3): Gabrb3<tm2.1Uru>/Gabrb3<tm2.1Uru> PMID:26627235
- Clcn7 (chloride channel, voltage-sensitive 7): Clcn7<tm5.1Tjj>/Clcn7<tm5.1Tjj> PMID:24820037
- Zdhhc5 (zinc finger, DHHC domain containing 5): Zdhhc5<em1Eko>/Zdhhc5<em1Eko> PMID:36097267
- Nrp2 (neuropilin 2): Nrp2<tm1.2Mom>/Nrp2<tm1.2Mom> PMID:18657176
- Gpt2 (glutamic pyruvate transaminase (alanine aminotransferase) 2): Gpt2<tm1a(KOMP)Wtsi>/Gpt2<tm1a(KOMP)Wtsi> PMID:27601654
- Rbfox3 (RNA binding protein, fox-1 homolog (C. elegans) 3): Rbfox3<tm1a(EUCOMM)Hmgu>/Rbfox3<tm1a(EUCOMM)Hmgu> PMID:26619789
- Zfp521 (zinc finger protein 521): Zfp521<tm1Nohk>/Zfp521<tm1Nohk> PMID:24676388
- Mir199a-2 (microRNA 199a-2): Mir199a-2<tm1Kinn>/Mir199a-2<tm1Kinn> PMID:26344767
- Dgkb (diacylglycerol kinase, beta): Dgkb<Tn(sb-lacZ,GFP)IR3.PV122Jtak>/Dgkb<Tn(sb-lacZ,GFP)IR3.PV122Jtak> PMID:20657643
- Rere (arginine glutamic acid dipeptide (RE) repeats): Rere<eyes3>/Rere<om> PMID:23451234
- Ptma (prothymosin alpha): Ptma<tm1.1Got>/Ptma<+> PMID:28122138
- Arsg (arylsulfatase G): Arsg<tm1Tdi>/Arsg<tm1Tdi> PMID:22689975
- Tspan7 (tetraspanin 7): Tspan7<tm1Mpass>/Tspan7<tm1Mpass> PMID:28968657
- Trp73 (transformation related protein 73): Trp73<tm1Fmc>/Trp73<tm1Fmc> PMID:22160706
- Ctnnb1 (catenin beta 1): Ctnnb1<Bfc>/Ctnnb1<+> PMID:24614104
- Mecp2 (methyl CpG binding protein 2): Mecp2<tm1.1Dhy>/Y PMID:24352790
- Caln1 (calneuron 1): Caln1<em1Mrkr>/Caln1<em1Mrkr> PMID:37355986
- Kif3b (kinesin family member 3B): Kif3b<tm1Noh>/Kif3b<+> PMID:31746486
- Insyn1 (inhibitory synaptic factor 1): Insyn1<em1Ssod>/Insyn1<em1Ssod> PMID:31829939
- Xpo4 (exportin 4): Xpo4<em1Gshan>/Xpo4<+> PMID:36182935

Further genes annotated to more specific terms (90):
- Il33 (interleukin 33)
- Shank1 (SH3 and multiple ankyrin repeat domains 1)
- Prkab1 (protein kinase, AMP-activated, beta 1 non-catalytic subunit)
- Kalrn (kalirin, RhoGEF kinase)
- Syngap1 (synaptic Ras GTPase activating protein 1 homolog (rat))
- Lyst (lysosomal trafficking regulator)
- C1qa (complement component 1, q subcomponent, alpha polypeptide)
- Ndel1 (nudE neurodevelopment protein 1 like 1)
- Dab1 (disabled 1)
- Folh1 (folate hydrolase 1)
- Hpca (hippocalcin)
- Fmr1 (fragile X messenger ribonucleoprotein 1)
- Camk2a (calcium/calmodulin-dependent protein kinase II alpha)
- Inpp4a (inositol polyphosphate-4-phosphatase, type I)
- Pou1f1 (POU domain, class 1, transcription factor 1)
- Nr4a3 (nuclear receptor subfamily 4, group A, member 3)
- Ireb2 (iron responsive element binding protein 2)
- Scn1a (sodium channel, voltage-gated, type I, alpha)
- Islr2 (immunoglobulin superfamily containing leucine-rich repeat 2)
- Ap5z1 (adaptor-related protein complex 5, zeta 1 subunit)
- Ywhaz (tyrosine 3-monooxygenase/tryptophan 5-monooxygenase activation protein, zeta polypeptide)
- Tuba1a (tubulin, alpha 1A)
- Fshr (follicle stimulating hormone receptor)
- Mir124a-1hg (Mir124-1 host gene (non-protein coding))
- Csf1 (colony stimulating factor 1 (macrophage))
- Abi2 (abl interactor 2)
- Cav1 (caveolin 1, caveolae protein)
- Ehmt1 (euchromatic histone methyltransferase 1)
- Slc1a2 (solute carrier family 1 (glial high affinity glutamate transporter), member 2)
- Usp14 (ubiquitin specific peptidase 14)
- Stambp (STAM binding protein)
- Cacng2 (calcium channel, voltage-dependent, gamma subunit 2)
- Alg13 (asparagine-linked glycosylation 13)
- Prkn (parkin RBR E3 ubiquitin protein ligase)
- Gria2 (glutamate receptor, ionotropic, AMPA2 (alpha 2))
- Ythdf1 (YTH N6-methyladenosine RNA binding protein 1)
- Cacng8 (calcium channel, voltage-dependent, gamma subunit 8)
- Pycr2 (pyrroline-5-carboxylate reductase family, member 2)
- Dcx (doublecortin)
- Atp1a3 (ATPase, Na+/K+ transporting, alpha 3 polypeptide)
- Apc2 (APC regulator of WNT signaling pathway 2)
- Stam (signal transducing adaptor molecule (SH3 domain and ITAM motif) 1)
- Abcb1a (ATP-binding cassette, sub-family B member 1A)
- Nedd9 (neural precursor cell expressed, developmentally down-regulated gene 9)
- Bmi1 (Bmi1 proto-oncogene, polycomb ring finger)
- Tafa2 (TAFA chemokine like family member 2)
- Cdk5r1 (cyclin dependent kinase 5, regulatory subunit 1)
- Crmp1 (collapsin response mediator protein 1)
- Fyn (Fyn proto-oncogene, Src family tyrosine kinase)
- Epm2a (epilepsy, progressive myoclonic epilepsy, type 2 gene alpha)
- Susd4 (sushi domain containing 4)
- Cdh2 (cadherin 2)
- Rnf19a (ring finger protein 19A)
- Dpysl4 (dihydropyrimidinase-like 4)
- Clcn3 (chloride channel, voltage-sensitive 3)
- Plcb1 (phospholipase C, beta 1)
- Ctsd (cathepsin D)
- Neurod1 (neurogenic differentiation 1)
- Hdac2 (histone deacetylase 2)
- Cst3 (cystatin C)
- Szt1
- Ctnna2 (catenin alpha 2)
- Slc12a6 (solute carrier family 12, member 6)
- Cln3 (CLN3 lysosomal/endosomal transmembrane protein, battenin)
- Tmem108 (transmembrane protein 108)
- Syn1 (synapsin I)
- tmgc5
- Fus (fused in sarcoma)
- Spg11 (SPG11, spatacsin vesicle trafficking associated)
- Ppt1 (palmitoyl-protein thioesterase 1)
- Mir124a-1 (microRNA 124a-1)
- Adgrb1 (adhesion G protein-coupled receptor B1)
- Pten (phosphatase and tensin homolog)
- Pik3r4 (phosphoinositide-3-kinase regulatory subunit 4)
- Cpeb3 (cytoplasmic polyadenylation element binding protein 3)
- Klk8 (kallikrein related-peptidase 8)
- Nhlrc1 (NHL repeat containing 1)
- Gmppa (GDP-mannose pyrophosphorylase A)
- Kcnj6 (potassium inwardly-rectifying channel, subfamily J, member 6)
- Hivep2 (human immunodeficiency virus type I enhancer binding protein 2)
- Hld (hippocampal lamination defect)
- Epg5 (ectopic P-granules 5 autophagy tethering factor)
- Dlg4 (discs large MAGUK scaffold protein 4)
- Eif4ebp2 (eukaryotic translation initiation factor 4E binding protein 2)
- Efna3 (ephrin A3)
- Cd81 (CD81 antigen)
- Trib2 (tribbles pseudokinase 2)
- Mrpl3 (mitochondrial ribosomal protein L3)
- Klf7 (Kruppel-like transcription factor 7 (ubiquitous))
- Mapt (microtubule-associated protein tau)
